Organism: Bos taurus
Source: Gene Ontology annotations
Aspect: cellular component
Evidence codes: IBA biological aspect of ancestor; IDA direct assay; IEA electronic annotation; ISS sequence or structural similarity

Genes annotated directly (5):
- IZUMO1 (izumo sperm-oocyte fusion 1): is active in, IBA
- SERPINA5 (serpin family A member 5): located in, ISS
- SPACA1 (sperm acrosome associated 1): located in, IEA | is active in, IBA
- TMEM95 (transmembrane protein 95): is active in, IBA | located in, IDA PMID:24391514; IEA
- TEKT3 (tektin 3): located in, ISS

Genes annotated directly: located in, IEA (10):
CAV2 HYAL3 LOC101904413 LOC104972622 MFGE8 PCSK4 PKDREJ TMEM225 TRIP11 VPS13B

Further genes annotated to more specific terms (7):
- CD46 (CD46 molecule)
- EQTN (equatorin)
- IZUMO3 (IZUMO family member 3)
- LOC518224
- SPACA4 (sperm acrosome associated 4)
- TMCO2 (transmembrane and coiled-coil domains 2)
- TMEM190 (transmembrane protein 190)

GO term: acrosomal membrane
The membrane that surrounds the acrosomal lumen. The acrosome is a special type of lysosome in the head of a spermatozoon that contains acid hydrolases and is concerned with the breakdown of the outer membrane of the ovum during fertilization.
Identifier: GO:0002080
Parent terms: is a secretory granule membrane; part of acrosomal vesicle
Child terms with annotated genes: inner acrosomal membrane (8); outer acrosomal membrane (3)
